Infant, Newborn, Diseases
Homo sapiens, Harmonizome dataset CTD Gene-Disease Associations

Link: http://ctdbase.org/detail.go?type=disease&acc=MESH:D007232
Set type: disease
Association: gene-disease associations by manual literature curation
Measurement: association by literature curation

Genes (181):
FKBP5, ABCB1, CAT, STAT3, FOS, MAPK3, CCL2, IL6, PRL, FAS, SLC22A2, MAPK1, KCNH2, TNF, VEGFA, DRD2, IL1B, IL2, INS, BAX, AGT, CXCL8, BCL2, MYC, CASP3,
HTR2C, CYP2D6, AKT1, UGT1A1, CYP3A4, REN, CTNNB1, CD36, YWHAE, COL1A1, TP53, HMOX1, APP, SLC12A1, EGR1, CRYAB, IL1A, CYP1A2, E2F1, CTSB, CYP1A1, UGT1A6, ALB, GPX1, S100A4,
EGFR, MMP2, POMC, CYP1B1, CCND1, MAP2K1, SLC22A6, G6PD, ABCC3, SOD1, IL10, GSTP1, SNCB, IFNG, CYP2E1, CDK4, TAC1, ASNS, SELL, MPO, SNCA, TGFB1, FN1, PTGS2, SLC22A7,
NOS3, CD44, CYP2C9, GSTO1, GSR, SLC12A3, JAK1, JUN, ACTR3, GSK3B, CXCL1, LEP, DMAC2L, ATP1A1, SPP1, HSF1, VGF, NFKB1, PPBP, CASP7, NOS2, FGA, NR3C1, UGT2B17, NGF,
SLC22A1, MKI67, CASP12, CYP2C19, IRF9, XDH, CYCS, FBXL3, CAMK4, G6PC1, S100A9, ALDH1A1, DUSP1, PDGFB, MMP9, PENK, LPL, CDH1, RHOG, RARA, PPARG, KRT18, RELA, PTMA, BID,
MAP2K2, RELN, DDIT3, CRH, KRT8, SDAD1, PF4, GCLM, HMGCR, LYPLAL1, COL3A1, NPY, IL12B, DRD1, ME1, ETS2, SLC25A24, RPSA, IL12A, CREB1, COL18A1, BTG2, HMGCS1, FCGR2B, ATM,
TUBB, CPLX1, TF, WEE1, ANXA4, SNTG2, FMOD, MMP3, FOSL1, FNDC4, KCNAB1, CXCL2, TIMP1, TYK2, TNFRSF14, FOSL2, EZR, BCL2L1, BIRC5, F2, CALM1, PKLR, CLCF1, EEF1A1, NOS1,
CAMK2A, GADD45A, FNTB, GNAT1, NPAS2, CDKN1B
